Primary somatosensory area, nose
Mus musculus (genes given as human orthologs), Harmonizome dataset Allen Brain Atlas Adult Mouse Brain Tissue Gene Expression Profiles

Set type: tissue
Association: gene-tissue associations by differential expression of gene across tissues
Measurement: gene expression by in situ hybridization

High expression (741):
NEXN, PDGFA, GSDMA, MED10, CHIT1, C8G, SPIRE1, ATP2B2, YPEL3, ATF1, SNRPB2, NANOS2, LENG9, NDFIP2, APCS, AFAP1L1, RAD18, JDP2, CHST4, PCLAF, LAMB3, SCN1B, ADD1, MMADHC, RUFY4,
INSIG2, SAPCD2, OOEP, PPM1L, VPS8, SNRPN, LASP1, NETO2, SLC30A7, SRR, METTL13, GEMIN7, SLC37A1, GRPR, GIMAP8, MYOF, COMMD4, C10orf62, GPR20, MMGT1, H2BC7, PRKAG1, RMND5B, CHRND, PIK3R5,
SDR42E1, SLC30A4, RTN4, SNRNP27, TRIM45, MICAL1, CCDC81, CACNB4, IER5L, AGER, RDH16, ROM1, DISC1, DUT, ZNHIT2, UTP25, MEAF6, MUSTN1, CUZD1, ZNF777, ATP1B1, DNTTIP2, ELL2, BANF1, CCHCR1,
SAMD4B, SOX30, GTPBP3, FOXD2, C11orf97, OR7C1, CCNG1, EFHD2, ADAMTS8, PPP2R2C, OR11H6, MAP3K10, ENTPD5, SMAP1, TIMM8B, PGLYRP3, SLC39A1, STUB1, VMP1, MEF2B, FER1L5, LRRIQ1, DUSP29, ECD, BRSK1,
C6orf141, FAT1, NPTX1, APBA2, SPATA31F1, LARP1, ACTR1B, PDC, ZDHHC2, C12orf71, ZNF697, MEX3A, THAP11, CASP7, CAB39, LOC101928220, CCL21, NPHP4, MERTK, KCNT2, LRRC57, SLC25A44, ACTN4, SMTNL1, WSB2,
GAS2L3, MRPL37, PPP1R3F, VPS54, SPP2, VPS72, PAICS, WARS2, GCC1, RNF151, CEP55, TPPP2, MAPK10, GAPDHS, CASP3, GLYCTK, ZNF652, CRACR2A, GPR160, BAZ1A, COL7A1, HOXD13, KDM7A, GP6, TRPM8,
PPFIA3, FYRD1, STRBP, CAV2, HSD17B14, FANCG, PABPN1L, POLR2K, SLC10A7, ZBED3, XKR5, CYB561A3, FGD2, USP10, BRINP1, BCL7C, CTRB2, KCNMB3, ACAP1, MRGPRG, XTBD1, BACC1, SNCB, TAF11, GIPR,
SCYL3, PCIF1, RORB, AGA, FBXO42, GSC2, OR13C8, TUSC2, TTC7A, EPB42, ASPSCR1, NEK7, PDCD10, SLITRK5, TYROBP, DPEP3, FAM228A, E2F7, CLIC5, GABRG2, ANKRD33B, TBC1D32, IL11RA, TVP23B, WNT11,
ZP1, NUDT14, SUGCT, NEURL4, KCTD11, SAMD15, ARL8B, LRP1, LY6E, MTA1, POLR3A, CREB3L4, GLIS1, CLDN17, QTMAN, CLSPN, DNASE2B, TMUB2, PKDREJ, SORCS1, CCDC73, UGT2A2, SH3PXD2A, PIP5K1C, TPK1,
PSRC1, BNIP3, ARC, ELK3, PYCR2, ILF2, BRD7, FGL1, ZNF830, PAWR, PAX4, CADPS2, OTOS, TLX2, BRSK2, POLR3H, TRIM71, ERICH6, PEX16, JAML, PTGS1, SATB2, GPCPD1, MSH4, SGTB,
CCKBR, SPPL2C, HR, TMOD4, HGFAC, SLC39A8, DRP2, PLAUR, CPA5, CXCR3, ZMAT5, FBXO9, LARS1, ATP1A1, PXMP2, OVOS2P, TMEM14A, PADI3, PROKR1, ALDH3A1, TRMT61A, FOXRED2, ABCD2, CCL5, TNPO2,
EXTL1, SLC4A11, ERCC1, LRRN4CL, MATN3, BBIP1, BUD13, OR5I1, C10orf90, ZNF366, GPATCH1, BPIFB2, GNG10, SRL, PRPF39, SEPTIN7, RHOBTB2, CCNG2, KCNJ1, DOLPP1, ADAMTS9, RHBDF1, RCCD1, LGALS4, NQO1,
DENND4A, PHF24, CTLA4, DCBLD2, TAS2R14, PAK5, NCAPG, SLC12A9, PTEN, LNX1, SCARF2, LOC100129361, POLR2E, SOAT2, SPATS2L, AMD1, DAB2IP, PPIF, MIXL1, WDR33, TMEM98, THY1, MOB1A, TNFSF15, CUX2,
ITGB3, OCRL, FAM110D, YJU2, LPIN3, SYTL2, TFDP2, RNF166, CD47, RTN1, PDE8B, RPAP3, CDK5R2, FOXF1, AGMAT, LIPK, ZNF281, SATB1, JAGN1, TSPYL5, PPP1R9A, MYOG, SLC6A14, ALKBH8, RAD52,
TRPC4AP, PRPF19, SERTAD2, DDX27, KAT14, CEBPD, KIAA1217, HNF1A, EIF2B4, TXNDC15, CHMP6, SYT12, RNASE12, REEP3, GAB2, ELL, NAA16, DGLUCY, SNX18, LMTK2, POLR3C, TMEM256, NFATC4, SLPI, AMBRA1,
TRIM37, ADORA2B, FOXO3, CMKLR1, SERPINB13, FNDC10, LCORL, HIF1AN, YAP1, PPIL4, CENPH, PIGK, CATSPERZ, DSN1, RUNX1, DTX4, ZNF395, OAZ3, ANKRD26, INTS7, APOF, H2AJ, PEX11G, HEBP2, CCNT1,
HS6ST3, PIK3R1, TOMM40, POLL, SMC4, PHF10, RTL1, KLHL41, RALB, SNAP25, AOPEP, PPP1R9B, KLF10, P2RX1, RSPH6A, PPP4R2, TAF9, POMK, LARP4B, PIR, RGS4, HNRNPF, ALKBH1, ADSS2, DPP8,
ZC3H14, BLM, CYP1A2, AKR1C3, CELA2A, ANAPC16, RAB7A, MICU1, TRPA1, FBXO48, CMTM2, EPOP, BAG4, DNAAF6, IHO1, PLCXD2, LRRC56, FBXO27, NRIP2, OTUD7B, TBC1D20, IRX6, RNF146, LPP, MACROD2,
SFRP4, ZNF169, AFG1L, DDA1, UBE2Q1, LACTB, TNNT3, RARS2, PPT1, N4BP2L2, TMEM196, ZW10, RAB1A, ELOC, FKBP2, ACP3, ST14, DMC1, MYL4, IKZF5, APH1B, CCDC191, SERPINA6, PRKAR2B, CACNA1B,
CCDC166, FRAS1, SCN11A, SRPK1, VEZF1, APOM, NIBAN1, SEC63, DLGAP3, RSPO4, SERTAD1, MYCT1, HAO2, USP42, YTHDC1, PDS5B, HSD11B1, LMBRD1, LRRC38, ARNT, INTS13, SIRT7, MBNL2, ZBTB34, IGF2BP2,
ATG4C, LTO1, FAAH, PSPH, PHRF1, LPCAT3, HOXC11, ANAPC13, JMJD4, B3GNT3, PIH1D1, ACTRT3, LRRC66, MYO18A, BRINP3, ZFR2, TMEM117, PPP1R12A, TMEM88, DKKL1, GPR158, COL20A1, ASCC1, CDKL5, LGI1,
ITGAV, CTCF, OPN1SW, ZNF710, PICK1, MRPL58, RAP1GDS1, DAPK2, ZNF410, CTNNA2, STARD3, CNTD1, PSMD8, RNF224, HECW2, DRC5, F2RL1, BLZF1, LACC1, COX17, MAT2B, ZC3H6, CEP15, TMEM132D, LRP11,
DDX54, DUSP9, SEL1L, TET3, THBS4, IPO7, OR52D1, ZFYVE27, PEX2, MYL1, FPGT, BAG5, MINDY4, ZFP62, PPM1K, FAM124A, MAFB, DGKH, CDH26, MMS19, CRISP2, GARS1, ZNF469, SLC25A23, LPAR3,
TTLL4, GRINA, KCNB1, ABCC1, SPG11, TRPV6, PAK1, CNOT7, IRF2BP1, PDZK1IP1, UCHL5, DIS3L2, API5, KCNK2, RABIF, NDUFC2, ATP6V1D, HDAC4, ACER1, IL17RA, CLPS, MSL2, SNAI1, RMND1, TBCD,
EXTL3, MBD2, SYNPO2L, RUNX2, FSTL4, HAPSTR1, HIPK3, SDK1, TAL2, TSEN34, URI1, SMG7, ADGRA3, PTN, ACVR1B, ROMO1, SYNC, GRIN2A, PAF1, MLIP, BMAL2, DYM, LKAAEAR1, SPINDOC, GMPR2,
TMEM247, KRT82, WDR5, MGAT2, IER5, NPEPL1, APOA4, SAMD7, CD19, DNAJC8, STAG2, ZBTB37, UTP4, CRYGB, FBXL3, PPP3R1, PALM2AKAP2, JADE3, PRELID2, TLK1, BET1L, FHL2, MAPK7, NUDCD3, ADAM33,
ZKSCAN8, FBXO32, TIMM44, OR5A1, CCNE1, FBXO43, FGR, TWIST1, RBKS, HCRT, GASK1B, PYGM, LPCAT4, CYB561D1, MTPN, G2E3, DIO3, RNASE6, SERPINB4, CRY2, ARL5C, PRRX1, KCNH5, CHSY3, TIMM17B,
BLNK, MTRES1, C9orf50, NSF, ARFGAP3, UBE2D3, SSU72, SHPK, ADRA1D, FBXL21P, SLC1A1, CATSPERB, COCH, ITPA, CNEP1R1, CEP95, COL22A1, HACE1, AKIRIN1, MPST, NPAT, HESX1, CCDC71L, STARD8, PRKCI,
HGF, CIMAP1D, C5orf52, C1QTNF9B, KCNJ6, MRPS28, UFL1, NUDT1, KRT77, RYR2, PRELID3B, LNPK, C19orf67, VPS53, ARHGEF25, SNX5, ARHGAP25, PPP1R1B, GATA6, ADGRF3, GFOD1, NPM2, PPP3CA, PRR15L, PGAP3,
SOX18, NPPC, IL13, TMC1, ATAD1, ARPP19, PITX3, TCOF1, LRP3, OLFM1, UNC50, USP15, GJB4, TTLL11, L3MBTL3, EHBP1

Low expression (790):
TRIM56, SKIDA1, GZMK, ERAS, ARL14, SMPD2, SYAP1, VAV1, AMIGO2, KCND3, CMTM8, RASIP1, SLC13A3, THUMPD1, MRAP2, PELO, EPYC, NAA80, PPP4C, TTPA, WDR31, CD320, CALHM4, DPYD, BCS1L,
RASA1, MGMT, OCSTAMP, BAIAP3, ARRDC1, PRKAG3, CDHR2, C1GALT1, CDKN1A, CYB561D2, NKIRAS2, CLU, MICB, SFR1, EMP3, TMEM106C, SLC11A2, DPAGT1, VWA3A, TRIM31, PIERCE2, G3BP1, GPN3, FCGR2A, ZBP1,
CACUL1, D2HGDH, FAM89B, JUN, ASB6, MTR, TRIP4, MFSD2A, SERPINF1, TMEM184B, STAT3, CD247, RPL3L, ID3, PRMT2, RPS15A, MTNAP1, CLPSL2, HDAC11, SASS6, APOBEC3B, USP9X, JUNB, VWA5A, FCHSD2,
SWSAP1, CAPRIN2, SURF4, REPS1, CAMK2D, PPP2R5D, GALE, C19orf38, CAPN9, WBP4, ODAD4, DERA, GJA1, ITGB5, NDN, PAH, BET1, GPX7, CKAP2L, PCSK4, PTTG1IP, TMUB1, ITGB3BP, CD74, DMWD,
SLC22A8, LAS1L, WIPI2, NLRP3, ZCCHC7, STYXL2, FHL1, EVA1A, JARID2, WNT7B, NIPA2, MAPK3, HDC, MUM1, PIGN, NDRG2, CHIA, BRF2, CHAD, AHCYL2, RBPMS, PALM2AKAP2, UTF1, MROH7, ATP6V0E2,
AQP4, MTSS1, MAF1, PLA2R1, ITIH5, ERLIN1, CRELD1, MAP3K20, AQP7, SNRK, ID4, FAM184A, MT-ND3, FBXO36, C6orf120, PGF, PCYT2, SLCO3A1, LOC101928991, PLEKHB2, CTRL, RAB8A, TAF15, INTS8, CD200,
C8orf74, MC3R, KIRREL2, KCTD4, KRCC1, MOGAT1, CCDC106, COL9A1, MARCHF8, IL17RC, C2orf42, FZD8, GUF1, UCK1, SLC5A8, PHLDB1, PUF60, SCAMP4, SPARC, PKIG, CFAP161, CENPN, UBE3A, NR4A2, TDRD1,
SMIM3, CCNDBP1, GNAI2, PLEK2, IGSF3, PLPP4, GP1BA, SLC22A12, SBNO2, CACNA1C, ATP1B2, RARRES2, ZBTB49, KIAA1328, MFNG, BICRA, CACNB2, FRS2, HDAC6, CSK, KCTD15, EEF2, COL13A1, ADAD2, IL31RA,
ANKIB1, SLC25A53, PSMD11, FABP12, TJP3, UFC1, BICC1, TSSK1B, LILRB4, TMEM80, CELA1, PIGT, HLA-DQA1, HDGF, AIDA, PARP10, ADAMTS14, WDFY1, LEO1, WBP1, SMTN, DYNLT1, RCN2, CDC42EP5, GLI2,
DPYSL5, NT5C3A, RSPH3, SQLE, HIGD1A, MLST8, KPNA4, KCNQ1, MRPL32, EIF3F, KLRG2, MASP2, VWCE, FKBP11, TNIP3, PRKN, RIT2, SLC9A8, ELOVL3, NIPSNAP1, TMCO1, CTRC, SPINK8, NDST4, EPHX1,
RPS16, LOC102723903, EIF4A3, COPG2, AXDND1, ARL6, CLDN12, HTR2C, ABAT, TSN, CCDC47, BLTP2, RBP1, KLHL34, IL13RA1, ANGPTL4, SLC5A9, STPG4, TMX3, MARF1, UMODL1, HEMK1, GABRP, ZNF566, ASB9,
SLAIN2, SLC22A13, NCOA4, CTSS, OCA2, FBP2, LCT, ST7, SLC38A4, DGAT1, CDC73, CANX, IRS2, TRIM32, TSR2, PLXNB2, PCBD2, STX16, TXNRD1, KMT2B, HADH, LONP2, CDKN2C, MCPH1, EZH1,
NIPBL, TBX22, ZFHX4, SPAG1, LCA5L, TARS1, SRP19, FFAR4, PRRX2, CEP41, SLC35B2, DPH2, ETV6, NABP1, NUP98, DNLZ, PJVK, ZCCHC12, UNG, GABBR1, EFEMP2, KLK3, MTM1, SBK3, HVCN1,
RNF170, MAPKAP1, ORAI1, ARR3, ZPR1, CRIM1, PBRM1, UNK, FCHSD1, TESPA1, TROAP, SLC29A4, C20orf141, ANKRD10, TIFAB, FOXD1, NOTCH3, SLC39A12, KLF2, SLC5A3, ILF3, RTL8C, FLT1, KCNE4, FARS2,
MORN2, PAPPA, ANKMY2, TAS2R41, FAM219B, RAB13, UGT2A3, RPS24, MKRN1, TOB2, MKRN2OS, DPYSL3, TMC4, SLC1A7, IZUMO3, FOS, MAVS, ZIC5, MKI67, RNASE4, UQCRFS1, ANKRD11, KCNE3, XPO6, SLC25A24,
CDKL4, IGSF6, FKBP9, EXOSC3, ERMAP, S100A16, MS4A7, CASP16P, ARL10, SULT2B1, ARMCX6, FGFR1, CD81, FOXP4, INO80C, SCP2, NAB2, EARS2, TMPRSS6, RMP64, SLC39A2, AKNA, VPS50, CSNK2A1, ZNF217,
ZNG1A, DKK1, SGMS1, SMAD6, INKA1, RPS26, ZCRB1, GJA5, TMBIM1, RAX, ADCY5, HCN4, TEAD1, SMU1, PPP2R1A, TLR7, SYCE2, TEX44, TBC1D8B, OR52H1, SLAMF9, MSI1, CD200R1, RPRD1A, GSTA3,
PCBP4, SLC15A3, ZNF622, SERPINB7, CDH3, FSIP2, PHIP, STAT1, NSD2, L3MBTL4, TCF7L1, HSPB8, CALHM2, TMX1, HAP1, SHKBP1, MOB3B, ATP6V0B, IMPG2, UNC13C, TUBG2, HDHD2, CITED1, ARHGAP36, BMPR1B,
PLA2G12A, EYA2, EXOC3L2, ERICH6B, PIEZO2, SLC7A6, KLK8, RPL26, SCRN2, CMTM4, OR52B2, ZFYVE26, TSPAN8, S100A3, SNTB1, PGLYRP1, BCL2L1, MAGEB1, MRPS15, RNF216, SLC39A6, GET1, UBE2L3, TUBE1, CHPT1,
CMPK2, PLAAT3, FGD1, STK36, FPGS, RPL14, CHORDC1, DRG1, NHSL1, DLX5, CREB3L1, ATP1A2, GPSM3, CCDC127, COLEC12, CEP85, MFSD6L, ANO6, TMEM14C, SGK2, NUTF2, ZNF276, CDK20, CD164, WNT1,
LPAR6, TTK, HPGD, RPS17, HOXA10, PSMB1, PPP2R2B, LZTFL1, TMEM47, POLK, RANBP1, GLRA3, EAF2, SURF6, CRELD2, SCARB1, LRP2BP, ISL1, TOM1, FEM1B, WDR5B, ADGRE5, WDR35, ARL6IP1, SLC34A1,
RNF14, CLCN7, LSM3, RBBP5, GADD45G, PLCD1, ELP2, TAFA4, CACYBP, PPEF1, VIL1, SMOC1, LRRC8A, SULT6B1, ZFP82, EIF5, MAPRE3, TOR4A, SLC44A4, DDX39A, EIF3K, FADS1, PRKAR1A, GPR37L1, RPS7,
PLD2, SP1, FBXL4, IL1R2, CBX3, RRN3, LOC102723899, TRIM25, RACK1, DOK7, TSPAN10, ATP1A4, SMTNL2, OR13A1, VAT1L, KCNH8, PRR18, DCN, MTERF3, PNKP, BIRC5, ADCY3, INTS11, TAF4, CCDC137,
RGR, MRPS7, RXRB, DNMT3L, GLI1, ORC5, GABARAP, RAD9A, MMD2, SMG9, PCDHB16, LYSMD3, ASPM, DPEP1, DEF8, AJUBA, SERPING1, FASTKD1, CD8B, DECR1, ABHD11, OR1M1, TBKBP1, INTS4, TMEM87B,
LINGO4, RELB, CELF4, DNAJC5B, GRHL2, BTF3L4, GJB6, HMGA1, SFT2D2, MEX3D, TDRD3, STYXL1, ZNF627, C5orf15, ANO1, SLC26A6, GPT2, CNOT9, PKNOX1, RAPGEF3, MGP, P4HB, MTRR, SOD3, ZNF598,
RIMKLB, YIPF7, UBA1, AMY2B, PCBP3, PHOSPHO2, PADI2, ASCL1, GJB5, TP63, ZNF778, NICN1, IP6K2, LRIG1, PRSS27, HS6ST2, COLEC11, GCH1, PMVK, SHD, MAEL, CDH22, PSMB7, CDC7, DCUN1D5,
MPEG1, ODF4, WNT2B, OSTC, TADA2A, SIRAL2, ZSWIM5, RGS3, PHKB, PI4K2B, IL4, RUSF1, UBE3D, FSTL1, SHISAL1, KCNK13, MMP8, NAA30, AGAP1, GPR37, BEX3, LEFTY1, HAUS1, CTNNB1, NAGLU,
AGPAT4, SCRIB, ODF2L, LHFPL3, CYB5D1, PHKA1, TLE2, NUDCD2, FASN, ALDH9A1, PRDM14, DLK1, SMARCAL1, MMP7, GABRA6, ARSA, SPINT2, RPL4, GGA2, SLC17A2, EGFL6, LRRC3C, WDR6, CDKN2B, INCA1,
ECH1, OAS3, BTG1, SLC12A3, KLHDC8A, GLRA2, PLP2, C9orf152, PAIP2, BMP6, SHROOM4, HLX, CARS1, NEK5, FAM221A, IQCF1, LRRC20, GRK2, NRSN2, NUP93, C1QL2, HOOK3, RHOD, TRABD, ADH7,
PGRMC1, RAC3, ACAT1, TYR, TAFA5, NFIL3, TCHP, PNMA8B, MSS51, HUS1, GPC4, STARD4, SULT1C3, CSNK1G2, TAS1R3, CBX5, GALNT17, GPC6, POLR2M, INSIG1, SLC16A4, KMT2A, MEP1B, PLXDC2, VIM,
FCER1G, ALDH7A1, SLC2A1, AFF4, SERPINH1, NINJ1, FYCO1, ART4, LPCAT2, ATIC, FSCN3, WDR36, RHOA, ODF2, HK2, RPN2, KRT27, AICDA, MRPS5, DNAAF9, DDX55, WNT8B, NR2E3, ZNF444, GNAI3,
SNAPIN, PCBD1, TAF13, PAK2, MMP1, TXNRD2, RNF34, POFUT2, TMEM258, SLC6A11, CGAS, CISD1, RAD17, AARSD1, GLI3
